ZNF691 (zinc finger protein 691)
Homo sapiens, ChEA3 tissue library, osteoblast

Content: genes co-expressed with the factor in samples of this tissue

Co-expressed genes (300):
PGAP2, AUP1, TMEM102, SIRT4, PMF1-BGLAP, TMEM186, RXRB, CCDC106, SFXN4, KPTN, RNF167, ARAF, EIF2B4, PSD, SHISA5, ADAM8, INO80B, ARMC7, NPRL2, COASY, DPAGT1, EDC3, GTF2H4, LMAN2L, MKS1,
COQ9, DDX56, AAAS, JAGN1, CDPF1, PML, VPS28, SYS1, KCTD14, BCS1L, TBC1D22B, TRMT1, SPHK2, SIRAL1, METTL1, MRM1, EBI3, C9orf43, ART5, SMG5, MTFR1L, OXSM, CCL3L3, ARSL, IP6K2,
MED19, INPP5J, CCL8, ATG4B, CLP1, JMJD7, RAET1G, CTD-2192J16.15, PIM2, CCL7, SPATA2, RPS3AP26, TMX2, NAA80, TMEM218, ACOD1, TAF7, INTS9, NIT1, SMPD2, MEN1, RBM4, CPNE1, PTDSS2, RAB38,
PTOV1, MAEA, C6orf136, NKX2-6, EIF4A1P10, RABGGTA, EIF4A1P2, DCTN2, GFRA3, FKBPL, KANSL2, SDF2, KYAT1, POLDIP3, UGT3A2, TMEM42, SDR39U1, XXBAC-BPG181B23.6, SCGB3A1, FAM187A, AC018755.16, GCK, CA7, HDHD3, TDRKH,
ERAL1, VPS72, MTX1, IL1A, TRAPPC3, EIF1B, CCNO, MON1A, EFNA1, FOXA3, RBCK1, TOR2A, SPIN2B, ZNF628, RPL22P11, NMT1, ING4, RPP38, ANO7L1, RP11-467L13.5, SDHAP3, B4GAT1, DHPS, OR2B6, LIAT1,
GPR108, PADI3, ZNF589, SNAP25, KLRC2, SALL2, IL24, VPREB3, FLAD1, RPL35P1, STX5, NSMCE3, CPTP, GPR137, EMC7, TNFRSF10B, POMGNT1, QDPR, ANAPC7, YIPF1, SMPDL3B, DXO, POLL, DIABLO, POMGNT2,
MANBAL, MED16, HSF1, HAUS7, TBCC, GFPT2, PID1, FAM131C, PARS2, TSNAXIP1, HES7, SMG8, EEF1AKMT1, RPSAP9, TUT1, CIMAP1D, MRPL49, USP44, RP5-961K14.1, MT1A, TM9SF1, PPP1R10, ATP6V0D1, C3AR1, RP11-251G23.2,
PPOX, CCDC22, TLCD1, C14orf119, CHID1, CDK5, CLPTM1, MRPS2, RPUSD2, RASSF10, SELENOO, AAR2, C1orf56, PDLIM4, GPX1P1, TMEM223, DDX28, UBB, ZNF319, PICK1, OXA1L, CMTR1, TMEM222, CXXC1, INTS14,
ARMCX6, RP11-927P21.9, NICN1, RPL29P19, HS3ST6, TMEM179B, RP11-5P18.10, RPL14P1, USF1, CNOT3, CXCL3, ERCC3, AQP5, CAMK2N2, CCDC71, IL20, WIPI2, RP11-573D15.1, SAP30BP, STYXL1, SLC25A19, FAM50B, KDM8, HADH, GLS2,
ISCA2, FKBP4, CLYBL, TNFSF13, CDK18, STOX1, FAHD2A, RP11-599B13.6, POLR1C, TRPC4AP, POLRMT, MCAT, SNX17, TOR1A, ATG13, OR7E21P, B4GALT3, AC241377.1, NRROS, KRT18P28, UCKL1, CDIP1, GRIK5, C1orf116, SPOUT1,
RP11-266L9.4, DPH2, RHOF, CXCL5, FAM53C, ZNF32, SLC38A3, CST4, SUGP1, ZBTB48, GPS2P1, GABARAPL2, CRLF2, RAB24, TUFM, TMEM9, UBE2I, APEX2, CTU1, LTA4H, ZCCHC12, GARIN5A, SCAMP4, UBAP1, JUP,
SNX5P1, NUDT16L1, DEFA9P, HYAL3, GPS1, PSMD13, UNC45A, SMYD5, TRMT2A, CCL3, ADPRS, PPM1M, H2BC19P, CDKN1A, COG4, ZNHIT2, NIPSNAP1, DNAJA3, TUBB4A, RBM22, TMEM187, DEFA3, FOXP4, PIANP, PPT1
